Organism: Canis lupus familiaris
Source: Gene Ontology annotations
Aspect: molecular function
Evidence codes: IEA electronic annotation

Genes annotated directly (1):
- DPYD (dihydropyrimidine dehydrogenase): enables, IEA

GO term: uracil binding
Binding to uracil.
Identifier: GO:0002058
Parent terms: is a pyrimidine nucleobase binding
